GO term: dendrite arborization
Species: Macaca mulatta
Database: Gene Ontology annotations
Description: The process in which the anatomical structures of a dendritic tree are generated and organized into dendritic branches.
Identifier: GO:0140059
Parent terms: is a dendrite morphogenesis; is a neuron projection arborization
Child terms with annotated genes: basal dendrite arborization (1)
Aspect: biological process
Evidence codes: IEA electronic annotation

Genes annotated directly: involved in, IEA (4):
- ZNF365 (zinc finger protein 365)
- PTN (pleiotrophin)
- PHACTR1 (phosphatase and actin regulator 1)
- CHRNA7 (cholinergic receptor nicotinic alpha 7 subunit)

Further genes annotated to more specific terms (1):
TAOK2
